Organism: Rattus norvegicus
Source: Alliance of Genome Resources disease annotations
Evidence codes: IEA electronic annotation

Associated genes (1):
- Zc3h14 (zinc finger CCCH type containing 14): implicated via orthology, IEA based on Nab2 (Dme), ZC3H14 (Hsa)

Disease: autosomal recessive intellectual developmental disorder 56
An autosomal recessive intellectual developmental disorder that has material basis in homozygous mutation in the ZC3H14 gene on chromosome 14q31.
Identifier: DOID:0081217
Synonyms: INTELLECTUAL DISABILITY, AUTOSOMAL RECESSIVE 56; Mental Retardation, Autosomal Recessive 56; MRT56; ZC3H14-RELATED CONDITION
Parent terms: is a autosomal recessive intellectual developmental disorder
